# protein localization to nuclear inner membrane

Organism: Sus scrofa
Source: Gene Ontology annotations
Aspect: biological process
Evidence codes: IBA biological aspect of ancestor; IEA electronic annotation

A process in which a protein is transported to, or maintained in, a location within the nuclear inner membrane.

Genes annotated directly (2):
- TMEM147 (transmembrane protein 147): involved in, IEA
- NUP155 (nucleoporin 155): involved in, IBA

Identifier: GO:0036228
Parent terms: is a protein localization to membrane; is a protein localization to nuclear envelope
